Gene list: PMC9746818-jciinsight-7-152886-s077.pdf-29-ENSG00000159216 RUNX1
Species: Homo sapiens
Database: Enrichr library Rummagene transcription factors
Study: PMC9746818
Set type: gene sets mined from supplementary tables of open-access papers
Resource: https://rummagene.com/

Genes (37):
- MAPRE1 (microtubule associated protein RP/EB family member 1)
- HMCES (5-hydroxymethylcytosine binding, ES cell specific)
- SLC30A1 (solute carrier family 30 member 1)
- POLR1F (RNA polymerase I subunit F)
- JOSD1 (Josephin domain containing 1)
- GGNBP2 (gametogenetin binding protein 2)
- UBE2R2 (ubiquitin conjugating enzyme E2 R2)
- UBE2B (ubiquitin conjugating enzyme E2 B)
- IER5 (immediate early response 5)
- ADORA2A (adenosine A2a receptor)
- SAR1B (secretion associated Ras related GTPase 1B)
- MAFB (MAF bZIP transcription factor B)
- WDR43 (WD repeat domain 43)
- AKAP13 (A-kinase anchoring protein 13)
- CSDE1 (cold shock domain containing E1)
- ERI1 (exoribonuclease 1)
- SH3GL1 (SH3 domain containing GRB2 like 1, endophilin A2)
- CDK9 (cyclin dependent kinase 9)
- ZBTB21 (zinc finger and BTB domain containing 21)
- CDK16 (cyclin dependent kinase 16)
- STAU1 (staufen double-stranded RNA binding protein 1)
- BORCS5 (BLOC-1 related complex subunit 5)
- DYNLT1 (dynein light chain Tctex-type 1)
- GRK2 (G protein-coupled receptor kinase 2)
- HIC1 (HIC ZBTB transcriptional repressor 1)
- CMC2 (C-X9-C motif containing 2)
- THAP12 (THAP domain containing 12)
- WDR20 (WD repeat domain 20)
- ZNF644 (zinc finger protein 644)
- BRAP (BRCA1 associated protein)
- SUMO1 (small ubiquitin like modifier 1)
- SPATA13 (spermatogenesis associated 13)
- AP3S1 (adaptor related protein complex 3 subunit sigma 1)
- PTS (6-pyruvoyltetrahydropterin synthase)
- NUP98 (nucleoporin 98 and 96 precursor)
- SUCO (SUN domain containing ossification factor)
- CCNK (cyclin K)
